Organism: Homo sapiens
Source: Harmonizome dataset Pathway Commons Protein-Protein Interactions
Set type: interacting protein
Association: protein-protein associations from low-throughput or high-throughput protein-protein interaction data
Measurement: association by data aggregation

Genes (174):
ACTB, ALB, ALDOA, ANGPT2, ANKAR, ANXA2, ASB9, ASPH, ATP1A1, ATP5F1A, ATP6V1G2, BOLA2, BPNT1, CAB39, CALB1, CALCOCO2, CALM1, CALU, CBLC, CDIPT, CEP290, CKB, CKMT1A, CNTNAP2, CPLX1,
CRISPLD2, DCD, DDAH1, DNAJA1, DNM1, DPYSL2, DRC4, DSG1, DSP, DTD1, DYNLL1, ECH1, EEF1A1, EIF5A, EMD, ENO3, ERC2, EXOC1, EXOC4, FAR1, FBXO2, FH, FHL2, FLG2, FLNA,
FLNC, FSCN1, FYCO1, GAPDH, GDI1, GDI2, GEMIN2, GEMIN4, GNAI1, GPC4, GRB10, GSTM1, GUK1, HADHA, HADHB, HBA2, HIRIP3, HNRNPA2B1, HNRNPF, HRNR, HSP90AA1, HSPA5, HSPA6, HSPA8, HSPA9,
HSPB1, IGHG1, IQCB1, IQGAP3, ITGA11, LDHAL6A, LOX, LPCAT2, LTN1, MAG, MAP1B, MAPRE1, MDH1, MRPL16, MSR1, MYH9, MYO1C, MYOC, MYOM2, NAP1L1, NEFM, NUDT3, NUP188, OXCT1, PAFAH1B1,
PCP4, PCP4L1, PEA15, PEBP1, PFDN2, PGAM1, PGD, PGK1, PPP3R1, PRDX1, PRKDC, PSMA1, PSMA2, PSMA3, PSMA4, PSMA5, PSMA6, PSMA7, PSMB1, PSMB2, PSMB3, PSMB5, PSMB6, PSMB7, PSMD4,
PTPN11, QDPR, RAB14, RAB1A, RAB35, RAB3C, RCN2, RNH1, RRBP1, SEC16A, SERPINH1, SGPL1, SH3BGRL2, SKP1, SLC25A3, SLC5A3, SMN2, SPATA24, SQOR, STXBP1, SVOPL, SYN2, THBS1, TPI1, TRIM21,
TRIM54, TRIM63, TUBA1A, TUBA1B, TUBA1C, TUBA4A, TUBA4B, TUBB, TUBB2A, TUBB3, TUBB4B, TUBB6, TUBB8, TWF2, UBC, UBE2K, UBE2V1, UBE3B, UCHL1, VAMP2, XPOT, YBX1, YWHAB, YWHAQ

Gene set: CKM
creatine kinase, muscle. The protein encoded by this gene is a cytoplasmic enzyme involved in energy homeostasis and is an important serum marker for myocardial infarction. The encoded protein reversibly catalyzes the transfer of phosphate between ATP and various phosphogens such as creatine phosphate. It acts as a homodimer in striated muscle as well as in other tissues, and as a heterodimer with a similar brain isozyme in heart. The encoded protein is a member of the ATP:guanido phosphotransferase protein family. [provided by RefSeq, Jul 2008] (NCBI Entrez Gene Database, 1158)
Link: http://www.ncbi.nlm.nih.gov/gene/1158
